Organism: Homo sapiens
Source: ChEA3 tissue library, muscle
Content: genes co-expressed with the factor in samples of this tissue

Co-expressed genes (300):
ZFP36, C11orf96, SELE, CXCL2, HSPA1A, DNAJB1, JUNB, GJA4, ICAM1, HSPA1B, JUND, NR4A2, NFKBIA, KLF4, BCL3, NR4A1, JUN, ARID5A, DUSP8, HES5, CEBPD, GNA15, FOS, SOCS3, NCF1C,
IRF1, RHOB, SOX10, TRIM47, FCER2, FCGR3B, DUSP1, CSRNP1, ADAMTS4, MADCAM1, EGR1, CEBPB, CETP, ITPKB, FOSB, SOX18, PLVAP, ECRG4, NRARP, NCF4, HIC1, SPI1, CXCR1, IER5, SOX7,
VWA1, FGD3, MNDA, AVPR1A, LAPTM5, MPZ, RELB, DSCAM, SLC7A10, AC255361.1, RHCG, HSD11B2, CD34, DEFB1, KLK1, CXCR2, TNFAIP2, JAML, CCL14, SKI, FOXI1, KLK15, ZBTB7A, TNFRSF1B, ATP6V0A4,
MEOX1, STAP1, IRF8, TICAM1, S1PR4, ESAM, DOC2B, GADD45B, SELL, BTG2, AGTR1, SUSD6, CORO1A, C1QTNF2, FXYD2, TNFRSF18, DCHS2, ADORA2A, APOBR, HBA2, ATP6V1B1, RP11-690G19.4, KLF6, NCF1, KDM6B,
C1QTNF3, HSPA12B, DIPK1C, DMRT2, SOX17, PIM1, FGR, RND1, ARF1P3, WFDC2, STAT5A, ANKRD65, ACKR3, HSPA7, ELL, DRD5P1, ARHGAP9, CDC42EP4, SEC14L1, PLP1, PNPLA2, PNRC1, BCL6B, LY6H, CD53,
RASIP1, KLF10, CIMAP1B, BIN2, HCLS1, KCNJ8, PIM3, ARHGAP27, BMX, FZD10, CCL3, GPRC5A, DUSP2, DOCK6, NOTCH1, PI15, PIK3R5, NFKB1, CCK, ADAM8, SF1, SLC26A7, PECAM1, ABTB1, SIPA1,
LILRB2, ACKR1, CD300LF, POU2AF3, CDH5, AOC3, RALGDS, HCK, SPRY1, STX11, IL23A, CLSTN3, MAFK, S100A9, VPREB1, HEPACAM2, ERP27, GPR4, MAFB, HLX, GCGR, ALOX5, NPPC, DLL4, TNFRSF4,
MYO15B, VAMP2, FCER1G, EGFL8, FBRS, ARHGAP30, RARA, INPP1, CCL8, LHX6, ZNF579, ADCYAP1R1, NCF2, CD93, FBRSL1, RFX2, RP11-231C14.4, ADGRE5, RNASE1, CEACAMP3, ROBO4, IL2RG, MT1JP, BICRA, HLA-E,
TTYH2, TNS2, TNFRSF14, PTPRN2, ENTPD2, SMTN, RELA, CST7, GSK3A, ZNF385A, CRTC2, OSM, MAP3K11, SEMA3G, RIN3, TNFAIP3, PPP1R15A, PTPN18, KANK3, SYVN1, FNDC1, CYP26B1, CD74, CSF3R, ADAMTSL4,
SLC25A28, TRGC2, MBD6, CD83, CBFA2T3, CHMP4B, GRK2, MIDN, TIE1, ITM2A, CPLX1, COL6A6, CEACAM3, ADCY4, TRGC1, NPIPB3, IER2, DHH, ATF3, RPS16P9, CD300LB, TNFSF12, ERG, CCL4, CRTC3,
CD55, FGD5, ARHGAP17, IFNGR2, CDKN1C, IL3RA, INS-IGF2, SHISA6, MAP3K8, FAM107A, TAGAP, SH2D3C, UBALD2, ARHGEF7, UBALD1, NFATC1, CLDN5, TYMP, LCP2, PITPNC1, COL20A1, R3HDM4, ZPR1, CAPN15, VNN2,
CXCR4, ULK1, ATF7, KIT, PDPN, NFIC, DCAF12L2, ZNF276, NHERF2, CYTIP, SPNS2, PITX3, APOLD1, MYO1F, KDM2A, PRKD2, NFE2, RAMP2, DTX1, NPIPA1, SCGB3A1, TENT4A, LCN10, HSPB6, GFRA1

Transcription factor: KLF2 (KLF transcription factor 2)
